GO term: dGTP binding
Species: Escherichia coli K-12
Database: Gene Ontology annotations
Description: Binding to dGTP, deoxyguanosine triphosphate.
Identifier: GO:0032567
Parent terms: is a guanyl deoxyribonucleotide binding; is a anion binding
Aspect: molecular function
Evidence codes: IDA direct assay

Genes annotated directly (1):
- nrdD (anaerobic ribonucleoside-triphosphate reductase): enables, IDA PMID:7929317
